# Basilicata-Akhtar syndrome

Organism: Homo sapiens
Source: Rat Genome Database disease ontology annotations
Evidence codes: IAGP association of genotype and phenotype

A syndromic X-linked intellectual disability characterized by global developmental delay apparent from infancy, feeding difficulties, hypotonia, and poor or absent speech that has material basis in hemizygous or heterozygous mutation in the MSL3 gene on chromosome Xp22.2.

Genes annotated directly (1):
- MSL3 (MSL complex subunit 3): IAGP from ClinVar; IAGP from OMIM; IAGP from ClinVar PMID:25741868

Identifier: DOID:0111838
Synonyms: INTELLECTUAL DEVELOPMENTAL DISORDER, X-LINKED, SYNDROMIC, 36; MRXS36; MRXSBA; MSL3-RELATED CONDITION; syndromic X-linked mental retardation 36; syndromic X-linked mental retardation, Basilicata-Akhtar type
Parent terms: is a syndromic X-linked intellectual disability
